Organism: Mus musculus
Source: Gene Ontology annotations
Aspect: biological process
Evidence codes: IBA biological aspect of ancestor; IDA direct assay; IEA electronic annotation; IEP expression pattern; IGI genetic interaction; IMP mutant phenotype; ISO sequence orthology

Genes annotated directly (53):
- Rbp4 (retinol binding protein 4, plasma): involved in, IMP PMID:15994349
- Nog (noggin): involved in, IEA; ISO
- Hsd17b7 (hydroxysteroid (17-beta) dehydrogenase 7): acts upstream of or within, IMP PMID:21515572
- Hoxc5 (homeobox C5): acts upstream of or within, IGI with Hoxa5 (results in development of rib) PMID:17626057; IGI with Hoxa5 (results in development of sternum) PMID:17626057; IGI with Hoxa5 (results in development of C3 vertebra) PMID:17626057; IGI with Hoxa5 (results in development of C4 vertebra) PMID:17626057; 14 more | involved in, IEA
- Shh (sonic hedgehog signaling molecule): acts upstream of or within, IGI with Gas1 (results in development of axial skeleton) PMID:17504941; IGI with Gas1 (results in development of maxilla) PMID:17504941; IGI with Gas1 (results in development of mandible) PMID:17504941; IGI with Gas1 (results in development of parietal bone) PMID:17504941; 1 more | involved in, IEA
- Acvr2a (activin receptor IIA): acts upstream of or within, IMP PMID:7885474
- Hoxd1 (homeobox D1): acts upstream of or within, IMP (results in development of C1 vertebra) PMID:11511348; IMP (results in development of C2 vertebra) PMID:11511348
- Ctdspl2 (CTD small phosphatase like 2): involved in, IMP PMID:38886174
- Gas1 (growth arrest specific 1): acts upstream of or within, IGI with Shh (results in development of axial skeleton) PMID:17504941; IGI with Shh (results in development of maxilla) PMID:17504941; IGI with Shh (results in development of mandible) PMID:17504941; IGI with Shh (results in development of parietal bone) PMID:17504941; 4 more
- Hoxb9 (homeobox B9): acts upstream of or within, IGI with Hoxb1 (results in development of C1 vertebra) PMID:10885747; IGI with Hoxb1 (results in development of C2 vertebra) PMID:10885747; IGI with Hoxb1 (results in development of C6 vertebra) PMID:10885747; IGI with Hoxb1 (results in development of C7 vertebra) PMID:10885747; 92 more
- Hoxa9 (homeobox A9): acts upstream of or within, IGI with Hoxb9 (results in development of rib) PMID:17626057; IGI with Hoxb9 (results in development of sternum) PMID:17626057; IGI with Hoxb9 (results in development of L1 vertebra) PMID:17626057; IGI with Hoxb9 (results in development of L2 vertebra) PMID:17626057; 31 more
- Deaf1 (DEAF1, transcription factor): involved in, IMP PMID:14966286
- Mks1 (MKS transition zone complex subunit 1): acts upstream of or within, IMP (occurs in skeleton) PMID:21045211
- Pax7 (paired box 7): acts upstream of or within, IMP (results in development of maxilla) PMID:8631261
- Mbtd1 (mbt domain containing 1): acts upstream of or within, IMP PMID:21252303
- Xylt1 (xylosyltransferase 1): involved in, IMP PMID:24161523
- Nkx3-2 (NK3 homeobox 2): acts upstream of or within, IMP (results in development of cervical vertebra) PMID:10449756; IMP (results in development of thoracic vertebral cartilage condensation) PMID:10449756; IMP (results in development of basioccipital cartilage condensation) PMID:10449756; IMP (results in development of basisphenoid cartilage condensation) PMID:10449756; 1 more
- Pcsk5 (proprotein convertase subtilisin/kexin type 5): involved in, IMP PMID:18519639; ISO
- Hoxc6 (homeobox C6): acts upstream of or within, IGI with Hoxa6 (results in development of rib) PMID:17626057; IGI with Hoxa6 (results in development of sternum) PMID:17626057; IGI with Hoxa6 (results in development of C6 vertebra) PMID:17626057; IGI with Hoxa6 (results in development of C7 vertebra) PMID:17626057; 16 more | involved in, IEA
- Fgf9 (fibroblast growth factor 9): acts upstream of or within, IMP (results in development of humerus) PMID:17544391; IMP (results in development of femur) PMID:17544391
- Dlx2 (distal-less homeobox 2): acts upstream of or within, IGI with Dlx1 (results in development of chondrocranium) PMID:9187081; IGI with Dlx1 (results in development of temporal bone) PMID:9187081; IGI with Dlx1 (results in development of incus) PMID:9187081; IGI with Dlx1 (results in development of stapes) PMID:9187081; 4 more | involved in, IBA
- Ihh (Indian hedgehog): involved in, IEA
- Bmp4 (bone morphogenetic protein 4): acts upstream of or within, IMP (results in development of cervical vertebra) PMID:16712836
- T (brachyury, T-box transcription factor T): acts upstream of or within, IMP (results in development of embryo) PMID:8293872; IMP (results in development of T13 rib) PMID:8293872; IMP (results in development of S4 vertebra) PMID:8293872; IMP (results in development of vertebral body) PMID:8293872; 1 more
- Sulf2 (sulfatase 2): involved in, IGI with Sulf2 PMID:18213582
- Mosmo (modulator of smoothened): acts upstream of or within, IMP PMID:34486668
- Scx (scleraxis scleraxis bHLH transcription factor): involved in, IEP PMID:7743923
- Hoxa5 (homeobox A5): acts upstream of or within, IGI with Hoxb5 (results in development of rib) PMID:17626057; IGI with Hoxb5 (results in development of sternum) PMID:17626057; IGI with Hoxb5 (results in development of C3 vertebra) PMID:17626057; IGI with Hoxb5 (results in development of C4 vertebra) PMID:17626057; 14 more | involved in, IEA
- Pbx1 (pre B cell leukemia homeobox 1): acts upstream of or within, IMP (results in development of rib) PMID:11566859; IMP (results in development of thoracic vertebra) PMID:11566859; IMP (results in development of supraoccipital cartilage condensation) PMID:11566859; IMP (results in development of sternum) PMID:11566859; 2 more
- Etl4 (enhancer trap locus 4): involved in, IMP PMID:16204209
- Sp1 (trans-acting transcription factor 1): acts upstream of or within, IGI with Sp3 (results in development of skeleton) PMID:17584888
- Col1a1 (collagen, type I, alpha 1): involved in, IEA; ISO
- Hand2 (heart and neural crest derivatives expressed 2): involved in, IGI with Ednra PMID:19017795
- Hoxa3 (homeobox A3): acts upstream of or within, IGI with Hoxd3 (results in development of C1 vertebral cartilage condensation) PMID:7913519; IGI with Hoxd3 (results in development of C2 vertebral cartilage condensation) PMID:7913519
- Pcgf2 (polycomb group ring finger 2): acts upstream of or within, IGI with Bmi1 PMID:11290297
- Cdk20 (cyclin dependent kinase 20): acts upstream of or within, IMP (occurs in embryo) PMID:28817564
- Bmi1 (Bmi1 proto-oncogene, polycomb ring finger): acts upstream of or within, IGI with Pcgf2 (results in development of axial skeleton) PMID:11290297; IGI with Pcgf2 (results in development of cranium) PMID:11290297; IGI with Pcgf2 (results in development of exoccipital bone) PMID:11290297; IGI with Pcgf2 (results in development of secondary palate) PMID:11290297; 1 more
- Hoxb5 (homeobox B5): acts upstream of or within, IGI with Hoxa5 (results in development of rib) PMID:17626057; IGI with Hoxa5 (results in development of sternum) PMID:17626057; IGI with Hoxa5 (results in development of C3 vertebra) PMID:17626057; IGI with Hoxa5 (results in development of C4 vertebra) PMID:17626057; 14 more | involved in, IEA
- Wnt11 (WNT family member 11): involved in, IEA
- Dmrt2 (doublesex and mab-3 related transcription factor 2): acts upstream of or within, IMP (results in development of axial skeleton) PMID:16387292
- Dlk1 (delta like non-canonical Notch ligand 1): acts upstream of or within, IDA PMID:19247431
- Hoxa2 (homeobox A2): involved in, IDA PMID:25889273
- Ednra (endothelin receptor type A): involved in, IGI with Hand2 PMID:19017795
- Hoxa6 (homeobox A6): acts upstream of or within, IGI with Hoxb6 (results in development of rib) PMID:17626057; IGI with Hoxb6 (results in development of sternum) PMID:17626057; IGI with Hoxb6 (results in development of C6 vertebra) PMID:17626057; IGI with Hoxb6 (results in development of C7 vertebra) PMID:17626057; 16 more | involved in, IEA
- Hoxb6 (homeobox B6): acts upstream of or within, IGI with Hoxa6 (results in development of rib) PMID:17626057; IGI with Hoxa6 (results in development of sternum) PMID:17626057; IGI with Hoxa6 (results in development of C6 vertebra) PMID:17626057; IGI with Hoxa6 (results in development of C7 vertebra) PMID:17626057; 19 more
- Sp3 (trans-acting transcription factor 3): acts upstream of or within, IGI with Sp1 (results in development of skeleton) PMID:17584888
- Dlx1 (distal-less homeobox 1): acts upstream of or within, IGI with Dlx2 PMID:9187081; IMP (results in development of chondrocranium) PMID:9187081; IMP (results in development of stapes) PMID:9187081 | involved in, IBA
- Tapt1 (transmembrane anterior posterior transformation 1): acts upstream of or within, IMP (results in development of pharynx skeleton) PMID:17151244
- Hoxc9 (homeobox C9): acts upstream of or within, IGI with Hoxa9 (results in development of rib) PMID:17626057; IGI with Hoxa9 (results in development of sternum) PMID:17626057; IGI with Hoxa9 (results in development of L1 vertebra) PMID:17626057; IGI with Hoxa9 (results in development of L2 vertebra) PMID:17626057; 14 more
- Hoxd9 (homeobox D9): acts upstream of or within, IGI with Hoxa9 (results in development of rib) PMID:17626057; IGI with Hoxa9 (results in development of sternum) PMID:17626057; IGI with Hoxa9 (results in development of L1 vertebra) PMID:17626057; IGI with Hoxa9 (results in development of L2 vertebra) PMID:17626057; 29 more
- Wnt5a (WNT family member 5A): involved in, IEA; ISO
- Slc35d1 (solute carrier family 35 (UDP-glucuronic acid/UDP-N-acetylgalactosamine dual transporter), member D1): acts upstream of or within, IMP PMID:17952091
- Sulf1 (sulfatase 1): involved in, IGI with Sulf2 PMID:18213582

Genes annotated directly: involved in, IBA (12):
Dlx3 Dlx4 Dlx5 Dlx6 Obox1 Obox2 Obox3 Obox5 Obox6 Obox7 Obox8 Ucma

Further genes annotated to more specific terms (94):
Alx1, Alx3, Alx4, Asxl2, Bmp7, Chst11, Col11a1, Col2a1, Ctnnb1, Dlg1, Dscaml1, Dync2i1, Eif4a3, Eif4a3l1, Eif4a3l2, Ext1, Eya1, Fgf8, Fgfr2, Flvcr1, Foxc2, Fuz, Gli3, Gnas, Grhl2,
Gsc, Hoxa1, Hoxa11, Hoxa4, Hoxa7, Hoxb1, Hoxb2, Hoxb3, Hoxb4, Hoxb7, Hoxb8, Hoxc11, Hoxc4, Hoxd10, Hoxd11, Hoxd3, Hoxd4, Hspg2, Hyal1, Ift140, Irx5, Lhx1, Mdfi, Med12, Mef2c,
Megf8, Men1, Mmp14, Mmp16, Mthfd1l, Mycn, Myf5, Ndst1, Nipbl, Nodal, Osr1, Osr2, Pax5, Pdgfra, Prrx1, Prrx2, Rdh10, Runx2, Satb2, Setd2, Shox2, Six1, Six2, Six4, Slc2a10,
Slc39a1, Slc39a3, Smad2, Smad3, Sox11, Tbx1, Tbx15, Tfap2a, Tgfb2, Tgfb3, Tgfbr1, Tgfbr2, Tulp3, Twist1, Twist2, Wdr19, Wnt9a, Wnt9b, Zeb1

GO term: embryonic skeletal system development
The process, occurring during the embryonic phase, whose specific outcome is the progression of the skeleton over time, from its formation to the mature structure.
Identifier: GO:0048706
Synonyms: embryonic skeletal development
Parent terms: is a skeletal system development; part of chordate embryonic development
Child terms with annotated genes: embryonic skeletal system morphogenesis (107); embryonic skeletal joint development (15)
